Organism: Homo sapiens
Source: ChEA3 tissue library, skin
Content: genes co-expressed with the factor in samples of this tissue

Co-expressed genes (300):
SNRPD1, SNRPG, PIN4, BRIX1, MRPL33, HMGXB4, SSBP1, TMEM105, RPP30, LYAR, FBXO5, ATP5F1EP2, EXOSC2, NUP43, CHEK1, HMGB1P1, COA7, MRPL48, MCTS1, RTRAF, KNOP1, CLSPN, AC016739.2, SLIRP, RP3-393E18.1,
POMP, RPL7P12, DNAJC5G, MRPL20, RP11-49K24.6, BOLA3, ZNF3, ELOCP33, PNPO, DYDC1, GTF2H3, RP11-530I17.2, RABEPK, AL365202.1, POLR3K, SPATA33, SNRPB2, AC010886.2, IQCB2P, CACYBP, OR1AB1P, PCLAF, SARNP, GPR141, PSMA2,
RPSAP36, GPATCH4, MRPL51, RPL26L1, MYL10, CMTM7, AL354828.2, PSMB6, RP11-58E21.1, AP5S1, TMEM266, P2RX5-TAX1BP3, TOE1, DRG1, FSAF1, TUBD1, MRPL47, SNRPD3, FXN, BNIP3P37, NKX6-2, PHAX, CCDC25, ZNF724, KCNJ11,
RP11-51F16.8, METTL2A, APOC1P1, LGSN, ZNF620, CCT5, CEP76, ISG20L2, NUP42, CLEC3A, GNG4, MTCO1P24, PSMA4, RRP12, ECI2, CDH12P4, MTCO1P2, TMA16, CDH17, DHRS7B, NUP88, SWSAP1, GPN1, CLCN2, NMNAT1,
RP11-461G12.2, RP11-804M7.1, IQCC, PDCL3, VSIG1, RP11-341N2.5, GUSBP5, MRPL36, CDH18, MTND4P35, HAUS8, AL596220.1, PRPF4, NDUFA1, LSM5, SIGLEC11, MAGOHB, ZNF835, UMPS, TRIM46, OGFOD1, RP11-1348G14.1, SNRPFP2, RAPSN, CENPW,
SNUPN, YBX1P10, DAND5, HAP1, POLR1G, LLPH, BNIP3P28, GINS3, PSMB5, GNL3L, ZNF215, LRRC42, DDX27, HSPE1, RAB42, RP11-7F17.1, SERF1A, ZNF114, VENTXP4, HSPE1P10, RUVBL1, GTF3C6, TLCD3B, CTB-159G17.4, PSMB7,
LIPT1, COMMD10, IFT20, QTGAL, TMC7, SYP, HSP90AA2P, NDUFS5, HMGB1P39, EIF5AL1, C16orf95, LDLRAD2, SLAMF6, MRPL1, EIF2S2P4, RPL36AL, C14orf39, B3GNT4, FAM221B, HSCB, SLC13A5, RHBG, GCNT3, RAET1K, ADSL,
DHX36, CHAF1B, CCNJL, NOS2P3, TSR1, DNAJC18, RP11-531F16.3, RNF216P1, HSP90AB4P, UHRF1, NPM1, AGMAT, AC092933.4, ZNF826P, EIF3M, MIOX, MTATP6P2, GINS1, CALM2P4, HMGB1P5, SNRPF, MRPL30, FAM86C2P, AC108448.2, POLA2,
GTSF1, FUT6, AL353898.1, AAMDC, RPS15AP40, HSPD1, GTF2H2C, TUBBP1, SRSF7, RP1-190J20.2, ZNF544, KGD4, MRPL16, RP11-345J4.5, FBXW10, TRUB2, POLR2F, POLR2D, XRCC6P4, CASP16P, ZWILCH, ALG5, CCT8, CCT6A, NDUFA6,
MISO1, EMG1, RPL29P25, COA4, EIF5B, TSLIG1, RPF2, TPRKB, CACNG8, GTF2H5, GTPBP4, PCDHGA1, KLRG1, IZUMO2, ABCF1, CDC26, PAICS, RP11-50D9.1, BRICD5, GTF2A2, SNRPE, NCBP2, PSMA3, DHODH, AC093826.1,
SNRPD2P1, MAP2K1P1, VPS29, RBM34, PDZD7, CHCHD5, COPS6, AC016582.2, FRMPD3, STMND1, CASP2, RP11-137J7.3, EXO5, FER1L4, AMD1P4, CFL1P3, AARD, RP4-717I23.2, KCNG4, SLC25A33, AC016142.1, AC104981.1, AL133335.1, MCM10, WDR76,
IFT25, RPL13AP6, TOMM5, NDUFAB1, TADA2A, COA8, SNAPC5, EIF3I, AC005086.2, FLJ42102, UTP11, CWF19L1, TMEM11, LINC03042, CHRNB4, SRARP, MORN2, RP11-464D20.2, HAUS2, MED15P9, NPAP1P2, SNRNP35, TMEM143, SLX4, RP11-365F18.3

Transcription factor: TTF1 (transcription termination factor 1)
